Organism: Homo sapiens
Source: DisGeNET, curated associations
Class: Neoplastic Process

Associated genes (46):
- NPM1 (nucleophosmin 1): score 0.70; CGI, CTD, ORPHANET; 2 papers
- RARA (retinoic acid receptor alpha): score 0.70; CTD, ORPHANET; 24 papers
- NUMA1 (nuclear mitotic apparatus protein 1): score 0.62; CTD, ORPHANET; 1 papers
- PML (PML nuclear body scaffold): score 0.60; CTD, ORPHANET; 21 papers
- ZBTB16 (zinc finger and BTB domain containing 16): score 0.60; CTD, ORPHANET; 3 papers
- STAT5B (signal transducer and activator of transcription 5B): score 0.57; CGI, ORPHANET; 1 papers
- IRF2BP2 (interferon regulatory factor 2 binding protein 2): score 0.53; CTD, ORPHANET; 2 papers
- PRKAR1A (protein kinase cAMP-dependent type I regulatory subunit alpha): score 0.52; CTD, ORPHANET; 1 papers
- F3 (coagulation factor III, tissue factor): score 0.40; CTD; 1 papers
- FLT3 (fms related receptor tyrosine kinase 3): score 0.40; CTD; 3 papers
- KIT (KIT proto-oncogene, receptor tyrosine kinase): score 0.39; CTD; 1 papers
- ITGAM (integrin subunit alpha M): score 0.38; CTD; 1 papers
- CEBPA (CCAAT enhancer binding protein alpha): score 0.36; CTD; 2 papers
- AKT1 (AKT serine/threonine kinase 1): score 0.34; CTD; 1 papers
- DNMT3A (DNA methyltransferase 3 alpha): score 0.34; CTD; 1 papers
- THBD (thrombomodulin): score 0.34; CTD; 1 papers
- WT1 (WT1 transcription factor): score 0.34; CTD; 1 papers
- IFNG (interferon gamma): score 0.33; CTD; 1 papers
- ITGB2 (integrin subunit beta 2): score 0.33; CTD; 1 papers
- STAT3 (signal transducer and activator of transcription 3): score 0.33; ORPHANET; 1 papers
- TBL1XR1 (TBL1X/Y related 1): score 0.33; ORPHANET; 1 papers
- AQP9 (aquaporin 9): score 0.32; CTD; 1 papers
- CD44 (CD44 molecule (IN blood group)): score 0.32; CTD; 2 papers
- ITGAL (integrin subunit alpha L): score 0.32; CTD; 1 papers
- NRAS (NRAS proto-oncogene, GTPase): score 0.32; CTD; 1 papers
- DAPK2 (death associated protein kinase 2): score 0.32; CTD; 1 papers
- BCOR (BCL6 corepressor): score 0.32; ORPHANET; 2 papers
- CEBPE (CCAAT enhancer binding protein epsilon): score 0.31; CTD; 1 papers
- IDH1 (isocitrate dehydrogenase (NADP(+)) 1): score 0.31; CTD; 1 papers
- IDH2 (isocitrate dehydrogenase (NADP(+)) 2): score 0.31; CTD; 1 papers
- IL17A (interleukin 17A): score 0.31; CTD; 1 papers
- ITGAX (integrin subunit alpha X): score 0.31; CTD; 1 papers
- TET2 (tet methylcytosine dioxygenase 2): score 0.31; CTD; 1 papers
- NABP1 (nucleic acid binding protein 1): score 0.31; ORPHANET; 1 papers
- BIRC5 (baculoviral IAP repeat containing 5): score 0.30; CTD; 1 papers
- DEFA3 (defensin alpha 3): score 0.30; CTD; 1 papers
- GLI1 (GLI family zinc finger 1): score 0.30; CTD; 1 papers
- GLI2 (GLI family zinc finger 2): score 0.30; CTD; 1 papers
- RAP1GAP (RAP1 GTPase activating protein): score 0.30; CTD; 1 papers
- SMO (smoothened, frizzled class receptor): score 0.30; CTD; 1 papers
- SMC1A (structural maintenance of chromosomes 1A): score 0.30; GENOMICS_ENGLAND; 1 papers
- FNDC3B (fibronectin type III domain containing 3B): score 0.30; CTD; 1 papers
- FIP1L1 (factor interacting with PAPOLA and CPSF1): score 0.30; ORPHANET; 1 papers
- ASXL1 (ASXL transcriptional regulator 1): score 0.30; CTD; 1 papers
- MIR15A (microRNA 15a): score 0.30; CTD; 1 papers
- MIR16-1 (microRNA 16-1): score 0.30; CTD; 1 papers

Disease: Acute Promyelocytic Leukemia
UMLS: C0023487
